Organism: Nakaseomyces glabratus CBS 138
Source: Gene Ontology annotations
Aspect: molecular function
Evidence codes: ISM sequence model

Genes annotated directly (12):
- tK(CUU)7 (tRNA-Lys): enables, ISM PMID:9023104
- tK(CUU)4 (tRNA-Lys): enables, ISM PMID:9023104
- tK(CUU)5 (tRNA-Lys): enables, ISM PMID:9023104
- tK(CUU)9 (tRNA-Lys): enables, ISM PMID:9023104
- tK(CUU)3 (tRNA-Lys): enables, ISM PMID:9023104
- tK(CUU)8 (tRNA-Lys): enables, ISM PMID:9023104
- tK(CUU)1 (tRNA-Lys): enables, ISM PMID:9023104
- tK(CUU)2 (tRNA-Lys): enables, ISM PMID:9023104
- tK(CUU)12 (tRNA-Lys): enables, ISM PMID:9023104
- tK(CUU)6 (tRNA-Lys): enables, ISM PMID:9023104
- tK(CUU)10 (tRNA-Lys): enables, ISM PMID:9023104
- tK(CUU)11 (tRNA-Lys): enables, ISM PMID:9023104

GO term: AAG codon-amino acid adaptor activity
A triplet codon-amino acid adaptor activity that recognizes an AAG codon.
Identifier: GO:0033444
Parent terms: is a triplet codon-amino acid adaptor activity
